Compounds and their targets, DrugCentral
Organism: Hepacivirus C

beclabuvir: RNA-directed RNA polymerase (NS5b; pIC50 6.72; unclassified)
grazoprevir: Genome polyprotein (K7XJL6; pKi 9.85; unclassified)
simeprevir: Polyprotein (Q6GYR8; inhibitor; pKi 9.44; polyprotein)
telaprevir: NS3 protease (C1KIQ2; pIC50 6.89; unclassified)
telaprevir: NS3 protease (Q91RS4; pKi 8.41; unclassified)
vaniprevir: Genome polyprotein (K7XJL6; pKi 7.66; unclassified)
